Organism: Rattus norvegicus
Source: Gene Ontology annotations
Aspect: molecular function
Evidence codes: IDA direct assay

Genes annotated directly (1):
- Mdh2 (malate dehydrogenase 2): enables, IDA PMID:16737718

GO term: L-malate dehydrogenase (NADP+) activity
Catalysis of the reaction: (S)-malate + NADP+ = oxaloacetate + NADPH + H+.
Identifier: GO:0046554
Parent terms: is a malate dehydrogenase activity; is a oxidoreductase activity, acting on the CH-OH group of donors, NAD or NADP as acceptor
